GO term: spectrin binding
Species: Canis lupus familiaris
Database: Gene Ontology annotations
Description: Binding to spectrin, a protein that is the major constituent of the erythrocyte cytoskeletal network. It associates with band 4.1 (see band protein) and actin to form the cytoskeletal superstructure of the erythrocyte plasma membrane. It is composed of nonhomologous chains, alpha and beta, which aggregate side-to-side in an antiparallel fashion to form dimers, tetramers, and higher polymers.
Identifier: GO:0030507
Parent terms: is a cytoskeletal protein binding; is a protein-containing complex binding
Aspect: molecular function
Evidence codes: IBA biological aspect of ancestor; IEA electronic annotation

Genes annotated directly (1):
- ANK1 (ankyrin 1): enables, IBA; IEA

Genes annotated directly: enables, IEA (14):
ADD2, PTPRN, GBP1, CAMSAP2, DYNC1I1, CAMSAP1, SLC26A5, CAMSAP3, EPB41L2, SPTBN5, USH1G, MYO7A, PTPRC, DMTN
